Trigeminal Neuralgia
Homo sapiens, DisGeNET, curated associations

UMLS: C0040997
Class: Disease or Syndrome

Associated genes (12):
- MAPK3 (mitogen-activated protein kinase 3): score 0.32; CTD; 1 papers
- CALCA (calcitonin related polypeptide alpha): score 0.31; CTD; 1 papers
- MAPK1 (mitogen-activated protein kinase 1): score 0.31; CTD; 1 papers
- AIF1 (allograft inflammatory factor 1): score 0.30; CTD; 1 papers
- FOS (Fos proto-oncogene, AP-1 transcription factor subunit): score 0.30; CTD; 1 papers
- GFAP (glial fibrillary acidic protein): score 0.30; CTD; 1 papers
- GRIN1 (glutamate ionotropic receptor NMDA type subunit 1): score 0.30; CTD; 1 papers
- IL1B (interleukin 1 beta): score 0.30; CTD; 1 papers
- PRKCG (protein kinase C gamma): score 0.30; CTD; 1 papers
- MAPK8 (mitogen-activated protein kinase 8): score 0.30; CTD; 1 papers
- MAPK9 (mitogen-activated protein kinase 9): score 0.30; CTD; 1 papers
- TNF (tumor necrosis factor): score 0.30; CTD; 1 papers
